GO term: lysophospholipid translocation
Species: Sus scrofa
Database: Gene Ontology annotations
Description: The movement of a lysophospholipid molecule from one leaflet of a membrane bilayer to the opposite leaflet.
Identifier: GO:0140329
Parent terms: is a phospholipid translocation; is a lysophospholipid transport
Aspect: biological process
Evidence codes: IBA biological aspect of ancestor; IEA electronic annotation

Genes annotated directly (1):
- MFSD2A (MFSD2 lysolipid transporter A, lysophospholipid): involved in, IBA; IEA
